microRNA set: Mars2
Species: Mus musculus
Database: miEAA, miRTarBase mature

microRNAs (2):
- mmu-miR-3103-3p
- mmu-miR-703
